Organism: Aspergillus nidulans FGSC A4
Source: Gene Ontology annotations
Aspect: molecular function
Evidence codes: IBA biological aspect of ancestor

Genes annotated directly (1):
- ANIA_00372 (putative integral membrane protein): enables, IBA

GO term: FAHFA hydrolase activity
Catalysis of the hydrolysis of the ester bond in a fatty acid ester of a hydroxy fatty acid (FAHFA), yielding a free fatty acid and a hydroxy fatty acid. FAHFAs are a class of endogenous bioactive signaling lipids in which a fatty acid is esterified to a hydroxyl group on a second fatty acid backbone.
Identifier: GO:0120573
Synonyms: fatty-acid ester of hydroxy-fatty-acid hydrolase activity
Parent terms: is a carboxylic ester hydrolase activity
